Regulator: Smarca2 (SWI/SNF related BAF chromatin remodeling complex subunit ATPase 2)
Organism: Mus musculus
Source: RegNetwork

Targets (43):
Actg1, Actl6a, Actl6b, Alpl, Arid1a, Arid1b, Arid2, Baz1b, Bcl7a, Bicra, Brca1, Brd7, Brd9, Ccnd1, Chaf1a, Fos, Hdac2, Ikzf1, Jun, Mybbp1a, Mysm1, Nanog, Nono, Nr0b2, Numa1,
Pbrm1, Phf10, Pou4f2, Pou5f1, Sfpq, Smarca2, Smarca4, Smarcb1, Smarcc1, Smarcc2, Smarcd1, Smarcd2, Smarcd3, Smarce1, Srrm2, Ss18l1, Top2b, Topbp1
